Organism: Mus musculus
Source: Gene Ontology annotations
Aspect: molecular function
Evidence codes: IDA direct assay; IEA electronic annotation; ISO sequence orthology

Genes annotated directly (3):
- Nos2 (nitric oxide synthase 2, inducible): enables, IDA PMID:9271491
- Nos3 (nitric oxide synthase 3, endothelial cell): enables, IDA PMID:18192221; IDA (part of positive regulation of nitric-oxide synthase activity; directly positively regulates nitric-oxide synthase activity) PMID:23649519; IEA; ISO
- Th (tyrosine hydroxylase): enables, ISO

GO term: tetrahydrobiopterin binding
Binding to a tetrahydrobiopterin, 5,6,7,8-tetrahydrobiopterin or a derivative thereof; tetrahydrobiopterins are enzyme cofactors that carry electrons in redox reactions.
Identifier: GO:0034617
Synonyms: BH4 binding; H4biopterin binding; sapropterin binding
Parent terms: is a binding
